Organism: Xenopus laevis
Source: Alliance of Genome Resources disease annotations
Evidence codes: IEA electronic annotation

Associated genes (2):
- ror2.L (receptor tyrosine kinase like orphan receptor 2 L homeolog): implicated via orthology, IEA based on ROR2 (Hsa)
- ror2.S (receptor tyrosine kinase like orphan receptor 2 S homeolog): implicated via orthology, IEA based on ROR2 (Hsa)

Disease: brachydactyly type B1
A brachydactyly characterized by short middle phalanges, rudimentary or absent terminal phalanges and nail aplasia that has material basis in heterozygous mutation in the ROR2 gene on chromosome 9q22.
Identifier: DOID:0110969
Synonyms: BDB; BDB1; brachydactyly, type B
Parent terms: is a brachydactyly; is a genetic disease
